Organism: Homo sapiens
Source: singleCellBase
Tissue: Esophagus

Markers, PMID 31892341 (3):
COL1A2, DCN, FBLN1

Cell type: Stromal cells, Esophagus
Papers: scRNA-seq assessment of the Human lung, spleen, and esophagus tissue stability after cold preservation
